Organism: Saccharomyces cerevisiae S288C
Source: Gene Ontology annotations
Aspect: molecular function
Evidence codes: EXP inferred from experiment; IEA electronic annotation

Genes annotated directly (1):
- TRM3: enables, EXP PMID:9917067; IEA

GO term: tRNA (guanine(18)-2'-O-ribose)-methyltransferase activity
Catalysis of the reaction: S-adenosyl-L-methionine + guanosine 18 in tRNA= S-adenosyl-L-homocysteine + 2'-O-methylguanosine 18 in tRNA + H+.
Identifier: GO:0141100
Synonyms: tRNA (guanine(18)-2'-O-)-methyltransferase activity; tRNA (guanosine(18)-2'-O)-methyltransferase activity
Parent terms: is a tRNA (guanine) methyltransferase activity
